# NSA2

Organism: Homo sapiens
Source: miEAA, miRTarBase mature

microRNAs (29):
- hsa-let-7b-5p
- hsa-miR-1236-3p
- hsa-miR-1273h-3p
- hsa-miR-1297
- hsa-miR-135a-5p
- hsa-miR-135b-5p
- hsa-miR-155-5p
- hsa-miR-216b-5p
- hsa-miR-26a-5p
- hsa-miR-26b-5p
- hsa-miR-3166
- hsa-miR-33b-3p
- hsa-miR-3678-3p
- hsa-miR-371a-3p
- hsa-miR-371b-3p
- hsa-miR-4317
- hsa-miR-433-3p
- hsa-miR-4465
- hsa-miR-4480
- hsa-miR-4687-3p
- hsa-miR-4771
- hsa-miR-515-3p
- hsa-miR-519e-3p
- hsa-miR-5697
- hsa-miR-6515-3p
- hsa-miR-6740-5p
- hsa-miR-7154-5p
- hsa-miR-7974
- hsa-miR-889-5p
